Organism: Danio rerio
Source: Gene Ontology annotations
Aspect: molecular function
Evidence codes: IBA biological aspect of ancestor; IEA electronic annotation

Genes annotated directly (3):
- cyp46a1.2 (cytochrome P450 family 46 subfamily A member 1, tandem duplicate 2): enables, IEA
- cyp46a1.5 (cytochrome P450, family 46, subfamily A, polypeptide 1, tandem duplicate 5): enables, IEA; IBA
- cyp46a1.3 (cytochrome P450 family 46 subfamily A member 1, tandem duplicate 3): enables, IEA

GO term: cholesterol 24-hydroxylase activity
Catalysis of the reaction: cholesterol + H+ + NADPH + O2 = (24S)-24-hydroxycholesterol + H2O + NADP+.
Identifier: GO:0033781
Parent terms: is a oxidoreductase activity, acting on paired donors, with incorporation or reduction of molecular oxygen, reduced flavin or flavoprotein as one donor, and incorporation of one atom of oxygen
